GO term: NMDA glutamate receptor clustering
Species: Macaca mulatta
Database: Gene Ontology annotations
Description: The receptor clustering process in which N-methyl-D-aspartate (NMDA) receptors are localized to distinct domains in the cell membrane.
Identifier: GO:0097114
Synonyms: N-methyl-D-aspartate receptor clustering; NMDA receptor clustering
Parent terms: is a neurotransmitter-gated ion channel clustering; part of postsynaptic membrane organization
Aspect: biological process
Evidence codes: IEA electronic annotation

Genes annotated directly (3):
- NLGN1 (neuroligin 1): involved in, IEA
- RELN (reelin): involved in, IEA
- SHANK3 (SH3 and multiple ankyrin repeat domains 3): involved in, IEA
